# transcription factor TFIIA complex

Organism: Candida tropicalis MYA-3404
Source: Gene Ontology annotations
Aspect: cellular component
Evidence codes: IEA electronic annotation

A component of the transcription machinery of RNA Polymerase II. In humans, TFIIA is a heterotrimer composed of an alpha (P35), beta (P19) and gamma subunits (P12).

Genes annotated directly (2):
- CTRG_00276 (transcription initiation factor IIA large subunit): part of, IEA
- TOA2 (transcription initiation factor IIA subunit gamma): part of, IEA

Identifier: GO:0005672
Parent terms: is a RNA polymerase II transcription regulator complex; part of RNA polymerase II, holoenzyme
